# positive regulation of macroautophagy

Organism: Mus musculus
Source: miEAA, miRPathDB GO Biological process mature

microRNAs (1):
mmu-miR-16-5p
